Curated Gene Ontology annotations of one organism
Evidence codes: ISS sequence or structural similarity

extracellular region (cellular component, GO:0005576)
- cpe (Carboxypeptidase E): located in, ISS

Organism: Lophius americanus
